Organism: Homo sapiens
Source: MSigDB 2026.2.Hs, GO molecular function

Members (9):
HSF1 HSF2 NCOA2 RXRA SMYD3 VAX1 VAX2 ZC3H8 ZNF350

Gene set: GOMF_RNA_POLYMERASE_II_INTRONIC_TRANSCRIPTION_REGULATORY_REGION_SEQUENCE_SPECIFIC_DNA_BINDING
RNA polymerase II intronic transcription regulatory region sequence-specific DNA binding
Exact source: GO:0001162
